GO term: CAK-ERCC2 complex
Species: Homo sapiens
Database: Gene Ontology annotations
Description: A protein complex formed by the association of the cyclin-dependent protein kinase activating kinase (CAK) holoenzyme complex with ERCC2.
Identifier: GO:0070516
Synonyms: cyclin-dependent protein kinase activating kinase holoenzyme-ERCC2 complex
Parent terms: is a nuclear protein-containing complex
Aspect: cellular component
Evidence codes: IBA biological aspect of ancestor; IDA direct assay

Genes annotated directly (4):
- ERCC2 (ERCC excision repair 2, TFIIH core complex helicase subunit): part of, IDA PMID:11445587; IDA PMID:8692841; IDA PMID:8692842
- CDK7 (cyclin dependent kinase 7): part of, IDA PMID:8692841
- CCNH (cyclin H): part of, IDA PMID:8692841; IDA PMID:8692842
- MNAT1 (MNAT1 component of CDK activating kinase): part of, IDA PMID:8692841; IBA
